Organism: Homo sapiens
Source: miEAA, miRPathDB GO Biological process mature

microRNAs (37):
hsa-miR-9-5p, hsa-miR-199a-3p, hsa-miR-155-5p, hsa-miR-490-5p, hsa-miR-206, hsa-miR-222-3p, hsa-miR-221-3p, hsa-miR-223-3p, hsa-miR-145-5p, hsa-miR-9-3p, hsa-miR-26a-5p, hsa-miR-30a-5p, hsa-miR-143-3p, hsa-miR-133b, hsa-miR-1179, hsa-miR-132-3p, hsa-miR-29a-3p, hsa-miR-26b-5p, hsa-miR-33a-5p, hsa-miR-21-5p, hsa-miR-27b-3p, hsa-miR-27a-3p, hsa-miR-200a-3p, hsa-miR-27a-5p, hsa-miR-34a-5p,
hsa-miR-200c-3p, hsa-miR-29c-3p, hsa-miR-22-3p, hsa-miR-451a, hsa-miR-935, hsa-miR-138-5p, hsa-miR-126-3p, hsa-miR-4678, hsa-miR-203a-3p, hsa-miR-135a-5p, hsa-miR-29b-3p, hsa-miR-23b-3p

microRNA set: cellular response to reactive oxygen species
